GO term: negative regulation of amyloid-beta formation
Species: Mus musculus
Database: Gene Ontology annotations
Description: Any process that stops, prevents or reduces the frequency, rate or extent of amyloid-beta formation.
Identifier: GO:1902430
Synonyms: down regulation of beta-amyloid formation; down-regulation of beta-amyloid formation; downregulation of beta-amyloid formation; negative regulation of beta-amyloid formation
Parent terms: is a regulation of amyloid-beta formation; is a negative regulation of amyloid precursor protein catabolic process
Regulates: negatively regulates amyloid-beta formation
Aspect: biological process
Evidence codes: IDA direct assay; IEA electronic annotation; IGI genetic interaction; IMP mutant phenotype; ISO sequence orthology; ISS sequence or structural similarity

Genes annotated directly (14):
- Prnp (prion protein): involved in, IGI with App PMID:17573534
- Pin1rt1 (peptidyl-prolyl cis/trans isomerase, NIMA-interacting 1, retrogene 1): involved in, ISO
- Ntrk2 (neurotrophic tyrosine kinase, receptor, type 2): acts upstream of or within, ISO
- Rtn2 (reticulon 2 (Z-band associated protein)): involved in, ISS; ISO
- Spon1 (spondin 1, (f-spondin) extracellular matrix protein): acts upstream of or within, IDA (occurs in neuron) PMID:16227578
- App (amyloid beta precursor protein): involved in, ISO
- Rps23rg1 (ribosomal protein S23, retrogene 1): acts upstream of or within, IDA PMID:19914182
- Sorl1 (sortilin-related receptor, LDLR class A repeats-containing): involved in, IMP PMID:18362153; IMP (occurs in hippocampal field; occurs in cerebellum) PMID:19036982; IEA; ISO
- Hap1 (huntingtin-associated protein 1): involved in, ISS; ISO
- Abca7 (ATP-binding cassette, sub-family A member 7): involved in, IDA PMID:18429932; IMP (occurs in hippocampal field) PMID:23467355; IMP (has input App; occurs in hippocampal formation; has input App; occurs in neuron; has input App) PMID:27030769
- Pin1 (peptidyl-prolyl cis/trans isomerase, NIMA-interacting 1): involved in, IMP PMID:16554819; ISS; IEA; ISO
- Olfm1 (olfactomedin 1): acts upstream of or within, IDA PMID:22992957
- Bin1 (bridging integrator 1): involved in, IMP (occurs in cerebral cortex neuron; has output App; occurs in cerebral cortex neuron; has output App; occurs in cerebral cortex neuron) PMID:27179792; ISO
- Chrna7 (cholinergic receptor, nicotinic, alpha polypeptide 7): involved in, IEA

Genes annotated directly: involved in, IEA; ISO (5):
- Adam10 (a disintegrin and metallopeptidase domain 10)
- Igf1 (insulin-like growth factor 1)
- Rock1 (Rho-associated coiled-coil containing protein kinase 1)
- Gdpd5 (glycerophosphodiester phosphodiesterase domain containing 5)
- Apoe (apolipoprotein E)

Genes annotated directly: involved in, ISS; IEA; ISO (5):
Clu Gga3 Rtn1 Rtn3 Rtn4
